GO term: mitochondrial large ribosomal subunit assembly
Species: Rattus norvegicus
Database: Gene Ontology annotations
Description: The aggregation, arrangement and bonding together of a set of components to form a mitochondrial large ribosomal subunit.
Identifier: GO:1902775
Synonyms: mitochondrial large ribosomal subunit formation
Parent terms: is a ribosomal large subunit assembly; part of mitochondrial ribosome assembly
Aspect: biological process
Evidence codes: IBA biological aspect of ancestor; IEA electronic annotation; ISO sequence orthology; ISS sequence or structural similarity

Genes annotated directly (8):
- Ddx28 (DEAD-box helicase 28): involved in, IBA; IEA; ISO
- Dhx30 (DExH-box helicase 30): involved in, ISS; ISO
- Fastkd2 (FAST kinase domains 2): involved in, ISS; ISO
- Gtpbp8 (GTP binding protein 8): involved in, ISS; IEA; ISO
- Malsu1 (mitochondrial assembly of ribosomal large subunit 1): involved in, IBA; ISO
- Mtg1 (mitochondrial ribosome-associated GTPase 1): involved in, IBA; IEA; ISO
- Nsun2 (NOP2/Sun RNA methyltransferase 2): involved in, IBA
- Nsun4 (NOP2/Sun RNA methyltransferase 4): involved in, IBA; IEA; ISO

Genes annotated directly: involved in, ISO (5):
- Gtpbp6 (GTP binding protein 6)
- Mief1 (mitochondrial elongation factor 1)
- Ndufab1 (NADH:ubiquinone oxidoreductase subunit AB1)
- Rcc1l (RCC1 like)
- Tufm (Tu translation elongation factor, mitochondrial)

Genes annotated directly: involved in, IEA; ISO (5):
- Mrm3 (mitochondrial rRNA methyltransferase 3)
- Mrm2 (mitochondrial rRNA methyltransferase 2)
- Mtg2 (mitochondrial ribosome-associated GTPase 2)
- Gtpbp10 (GTP binding protein 10)
- Mterf4 (mitochondrial transcription termination factor 4)
